Organism: Bos taurus
Source: Gene Ontology annotations
Aspect: molecular function
Evidence codes: IEA electronic annotation

Genes annotated directly (3):
- AARS1 (alanyl-tRNA synthetase 1): enables, IEA
- AARS2 (alanyl-tRNA synthetase 2, mitochondrial): enables, IEA
- AARSD1 (alanyl-tRNA synthetase domain containing 1): enables, IEA

GO term: alanine-tRNA ligase activity
Catalysis of the reaction: ATP + L-alanine + tRNA(Ala) = AMP + diphosphate + L-alanyl-tRNA(Ala).
Identifier: GO:0004813
Synonyms: alanyl-tRNA synthetase activity
Parent terms: is a aminoacyl-tRNA ligase activity
